Organism: Mus musculus
Source: MSigDB 2026.2.Mm, BioCarta pathways

Members (13):
- Chuk (conserved helix-loop-helix ubiquitous kinase)
- Map3k14 (mitogen-activated protein kinase kinase kinase 14)
- Mapk14 (mitogen-activated protein kinase 14)
- Mapk8 (mitogen-activated protein kinase 8)
- Nfkb1 (nuclear factor of kappa light polypeptide gene enhancer in B cells 1, p105)
- Rela (Rela proto-oncogene, NFKB subunit)
- Tnfrsf13b (tumor necrosis factor receptor superfamily, member 13b)
- Tnfrsf13c (tumor necrosis factor receptor superfamily, member 13c)
- Tnfrsf17 (tumor necrosis factor receptor superfamily, member 17)
- Tnfsf13b (tumor necrosis factor (ligand) superfamily, member 13b)
- Traf2 (TNF receptor-associated factor 2)
- Traf3 (TNF receptor-associated factor 3)
- Traf6 (TNF receptor-associated factor 6)

Gene list: BIOCARTA_TALL1_PATHWAY
TACI and BCMA stimulation of B cell immune responses. TACI and BCMA signal transduction pathway that enhances cell survival APRIL and BAFF (also called TALL-I and BLyS) are TNF family members that act as ligands for the BCMA and TACI receptors. Both APRIL and BAFF bind to both the BCMA and TACI receptors to activate the humoral immune response, stimulating B cell immunoglobulin production and proliferation. BAFF is found as a membrane bound form in T cells and a soluble form that is released from the cell to stimulate B cell proliferation and differentiation. As members of the TNF receptor gene family, BCMA and TACI interact with TRAF family members to transduce signals downstream to NF-kappaB activation and MAP kinase pathways. Abnormally active BAFF or APRIL signaling may play a role in autoimmune disorders such as lupus.
